GO term: aspartic-type endopeptidase inhibitor activity
Species: Sus scrofa
Database: Gene Ontology annotations
Description: Binds to and stops, prevents or reduces the activity of aspartic-type endopeptidases.
Identifier: GO:0019828
Parent terms: is a endopeptidase inhibitor activity
Aspect: molecular function
Evidence codes: IEA electronic annotation

Genes annotated directly: enables, IEA (4):
WFDC2 CRB2 BIN1 GAPDH
